GO term: extrinsic component of mitochondrial outer membrane
Species: Drosophila melanogaster
Database: Gene Ontology annotations
Description: The component of a mitochondrial outer membrane consisting of gene products and protein complexes that are loosely bound to one of its surfaces, but not integrated into the hydrophobic region.
Identifier: GO:0031315
Parent terms: is a extrinsic component of organelle membrane; part of mitochondrial outer membrane
Aspect: cellular component
Evidence codes: IDA direct assay; ISS sequence or structural similarity

Genes annotated directly (4):
- AGO3 (Argonaute 3): is active in, IDA PMID:25049272
- armi (armitage): is active in, IDA PMID:25049272; IDA PMID:31076285
- Dpck (Dephospho-CoA kinase): located in, ISS
- larp (La related protein): is active in, IDA PMID:27053724; IDA PMID:30772175
